Organism: Rattus norvegicus
Source: TISSUES (Jensen lab), knowledge channel; confidence from 1 to 5
Aspect: BrendaTissueOBO

Genes annotated directly: confidence 4, UniProtKB-RC (7):
Slc1a2, Pak2, Grin3a, Tcf4, Gria1, Nlgn2, Nlgn3

Further genes annotated to more specific terms (103):
Atn1, Cabin1, Shank2, Pou3f3, Camkv, Gpr37l1, Gria3, Celf2, Actn1, Sdhb, Ntrk3, Rgs8, Kcnh2, Prkn, Kcnd3, Map3k7, Pmch, Arhgap39, Vipr2, Vip, Ntsr2, Pitx3, Gad2, Kcnab3, Tle4,
Oprl1, Adra1d, Synpo, Arc, Slc1a1, Asmt, Gpr37, Lypla1, Cep104, Gria2, Kcng2, Cdc42, Grip1, Mc5r, Adora2a, Lsamp, Arrb2, Tdrd7, Pde4b, Kcnab1, Uhmk1-2, Mpped2, Stxbp1, Nptx2, Ptprf,
Gpr6, Rnf34, Gabbr2, Ap3m2, Pdc, Kcnh8, Drd1, Pfkp, Scaf8, Gabbr1, Gnaq, Kcnh3, Kcnv1, Kalrn, Nrn1, Tmem158, Vdac2, Cnr1, Edf1, Grip2, Pip5k1c, Cyp7b1, Kcnh4, Scaf4, Sh2b2,
Mapk3, Ywhae, Galr2, Pcdh8, Prlhr, Kcnab2, Syngap1, Dnm1, Hrh3, Tle5, Kiss1r, Rffl, Alox15, Scaf1, Ptk2b, Hint1, Nr4a3, St18, Kcna6, Gucy1b1, Ghrh, Tle3, Plppr2, Pdyn, Ccnh,
Dpf1, Lxn, Rps27

Term: forebrain
The anterior of the three primary divisions of the developing vertebrate brain or the corresponding part of the adult brain that includes especially the cerebral hemispheres, the thalamus, and the hypothalamus and that especially in higher vertebrates is the main control center for sensory and associative information processing, visceral functions, and voluntary motor functions.
Identifier: BTO:0000478
Parent terms: part of brain
Child terms with annotated genes: telencephalon (76); diencephalon (28)
